# nucleolus

Organism: Drosophila melanogaster
Source: Gene Ontology annotations
Aspect: cellular component
Evidence codes: HDA high-throughput direct assay; IBA biological aspect of ancestor; IDA direct assay; IEA electronic annotation; IMP mutant phenotype; ISS sequence or structural similarity; TAS traceable author statement

A small, dense body one or more of which are present in the nucleus of eukaryotic cells. It is rich in RNA and protein, is not bounded by a limiting membrane, and is not seen during mitosis. Its prime function is the transcription of the nucleolar DNA into 45S ribosomal-precursor RNA, the processing of this RNA into 5.8S, 18S, and 28S components of ribosomal RNA, and the association of these components with 5S RNA and proteins synthesized outside the nucleolus. This association results in the formation of ribonucleoprotein precursors; these pass into the cytoplasm and mature into the 40S and 60S subunits of the ribosome.

Genes annotated directly (109):
- Aatf (Apoptosis antagonizing transcription factor): located in, IDA PMID:23450845
- Adar (Adenosine deaminase acting on RNA): is active in, IBA | located in, IDA PMID:22531175
- ais (aramis): is active in, IDA PMID:35413237; IDA PMID:35628496 | located in, IEA
- ath (athos): is active in, IDA PMID:35413237; IBA | located in, IEA
- ball (ballchen): located in, IDA PMID:24876388
- BHD (Birt-Hogg-Dube): located in, IDA PMID:23077212
- Bug22 (Basal body up regulated gene 22): located in, IDA PMID:24414207; IEA
- cal1 (chromosome alignment defect 1): located in, IDA PMID:20940262
- can (cannonball): located in, IDA PMID:16272126
- Cdk7 (Cyclin-dependent kinase 7): located in, IDA PMID:29065309
- CG10887 (uncharacterized protein): is active in, IDA PMID:39332828
- CG11030 (uncharacterized protein): located in, HDA PMID:25294944
- CG11920 (uncharacterized protein): is active in, IBA | located in, HDA PMID:25294944
- CG11980 (uncharacterized protein): is active in, ISS
- CG12128 (uncharacterized protein): is active in, IDA PMID:39671501
- CG12674 (uncharacterized protein): is active in, IDA PMID:39332828
- CG14618 (uncharacterized protein): is active in, IDA PMID:38155219 | located in, IEA
- CG14930 (uncharacterized protein): is active in, IDA PMID:39332828
- CG3071 (uncharacterized protein): is active in, IBA | located in, IEA; ISS
- CG3909 (uncharacterized protein): is active in, IDA PMID:39332828
- CG4364 (uncharacterized protein): located in, IEA; ISS
- CG6220 (uncharacterized protein): is active in, IDA PMID:39332828
- CG7857 (uncharacterized protein): located in, IMP PMID:39127721
- CG8545 (uncharacterized protein): is active in, IDA PMID:41188020; IBA | located in, IEA
- CG9899 (uncharacterized protein): is active in, IDA PMID:39332828; IDA PMID:40763999
- CrebA (Cyclic-AMP response element binding protein A): located in, IDA PMID:37144466
- dany (distal antenna-young): located in, IDA PMID:27436041
- dbe (dribble): located in, IDA PMID:11359931; IEA
- Ddx56 (DEAD-box helicase 56): is active in, IBA | located in, IEA; ISS PMID:33109765
- dre4 (dre4): located in, IDA PMID:12934007
- Fib (Fibrillarin): located in, IDA PMID:16272126; IDA PMID:16533947; IDA PMID:19066928; IDA PMID:22242017; 2 more
- Fkbp39 (FK506-binding protein 39kD): is active in, IDA PMID:29337690; IBA
- Gar1 (Gar1 ribonucleoprotein): located in, HDA PMID:25294944; IEA
- Hmr (Hybrid male rescue): located in, IDA PMID:24651406
- HP4 (Heterochromatin protein 4): located in, IDA PMID:19190990
- HP6 (Heterochromatin protein 6): located in, IDA PMID:19190990
- Hr83 (Hormone receptor 83): located in, IDA PMID:27514026
- indra (indra): is active in, IDA PMID:35895823 | located in, IEA
- Jig (Jig): located in, IDA PMID:37144466
- jumu (jumeau): located in, IDA PMID:10940625; IDA PMID:20213139
- mbm (mushroom body miniature): located in, IDA PMID:24615015; IEA
- MED22 (Mediator complex subunit 22): located in, IDA PMID:26624996
- MED26 (Mediator complex subunit 26): located in, IDA PMID:26624996
- Mgtor (Megator): located in, IDA PMID:12027452
- mia (meiosis I arrest): located in, IDA PMID:16272126; IDA PMID:17823958
- mod (modulo): located in, IDA PMID:11854460
- mod(mdg4) (modifier of mdg4): colocalizes with, IDA PMID:16286005
- Myc (Myc): located in, IDA PMID:38225354; IEA
- nclb (no child left behind): located in, IDA PMID:29065309; IEA
- NHP2 (NHP2): located in, IDA PMID:29845608; IEA
- nht (no hitter): located in, IDA PMID:16272126
- Nlp (Nucleoplasmin): is active in, IBA | located in, IDA
- NO66 (Nucleolar protein 66): is active in, IBA | located in, IDA PMID:28701701
- Noc1 (Nucleolar complex protein 1): located in, IDA PMID:36314272; IEA
- Non1 (Novel nucleolar protein 1): is active in, IBA | located in, IDA PMID:24255106; IEA
- Non2 (Novel nucleolar protein 2): located in, IDA PMID:24255106
- Non3 (Novel nucleolar protein 3): is active in, IBA | located in, IDA PMID:24255106; IEA
- nop5 (nop5): located in, IDA PMID:10640717; IEA; ISS PMID:10640717
- Nop60B (Nucleolar protein at 60B): is active in, IDA PMID:10087258; IDA PMID:37343092 | located in, IEA
- Nopp140 (Nopp140): is active in, IBA | located in, IDA PMID:16158326; IEA
- Ns1 (Nucleostemin 1): is active in, IBA | located in, IDA PMID:18628395; IDA PMID:24255106; IEA
- Ns2 (Nucleostemin 2): colocalizes with, IDA PMID:21821926 | is active in, IBA | located in, IDA PMID:18628395; IDA PMID:27150106; IEA
- Parp1 (Poly-(ADP-ribose) polymerase 1): is active in, IBA | located in, IDA PMID:16219773; IDA PMID:22242017; IEA
- Pc (Polycomb): is active in, IDA PMID:40763999 | located in, IDA PMID:16272126; IDA PMID:21610025
- ph-d (polyhomeotic distal): located in, IDA PMID:16272126
- ph-p (polyhomeotic proximal): located in, IDA PMID:16272126
- pit (pitchoune): is active in, IBA | located in, IDA PMID:9716523; IEA
- pths (porthos): is active in, IDA PMID:35319107; IDA PMID:35413237 | located in, IEA
- Rbfox1 (RNA-binding Fox protein 1): is active in, IDA PMID:29358748
- Rexo5 (RNA exonuclease 5): located in, IDA PMID:29045842
- RNaseMRP:RNA (Ribonuclease MRP RNA): located in, IDA PMID:20855541
- RpL11 (Ribosomal protein L11): located in, IDA PMID:23638349
- RpL32 (Ribosomal protein L32): located in, IDA PMID:23638349
- RpL36 (Ribosomal protein L36): located in, IDA PMID:23638349
- RpL41 (Ribosomal protein L41): located in, IDA PMID:23638349
- RpL8 (Ribosomal protein L8): located in, IDA PMID:23638349
- RpS11 (Ribosomal protein S11): located in, IDA PMID:23638349
- RpS13 (Ribosomal protein S13): located in, IDA PMID:23638349; IEA
- RpS15 (Ribosomal protein S15): located in, IDA PMID:23638349
- RpS18 (Ribosomal protein S18): located in, IDA PMID:23638349
- RpS2 (Ribosomal protein S2): located in, IDA PMID:23638349
- RpS5a (Ribosomal protein S5a): located in, IDA PMID:23638349
- RpS9 (Ribosomal protein S9): located in, IDA PMID:23638349; IEA
- Rrp5 (Ribosomal RNA Processing 5): is active in, IDA PMID:35628496 | located in, IEA
- Rrp6 (Rrp6): is active in, IBA | located in, IDA PMID:16407406
- sa (spermatocyte arrest): is active in, IDA PMID:40763999 | located in, IDA PMID:16272126; IDA PMID:21610025
- SA2 (Stromalin 2): colocalizes with, IDA PMID:16286005
- Sce (Sex combs extra): located in, IDA PMID:16272126
- scny (scrawny): located in, IDA PMID:19039105; HDA PMID:25294944; IEA
- sle (slender lobes): located in, IDA PMID:15848394; IEA
- SNCF (SoxNeuro Co-Factor): colocalizes with, IDA PMID:14597169
- snoRNA:Me28S-G764 (ncRNA): located in, TAS PMID:8603691
- snoRNA:Psi28S-1153 (ncRNA): is active in, IDA PMID:32080190
- Ssrp (Structure specific recognition protein): located in, IDA PMID:27514026; IEA
- stwl (stonewall): located in, IDA PMID:19056684
- Su(Tpl) (Suppressor of Triplolethal): located in, IDA PMID:11689450; IEA
- Sumo (Small ubiquitin like modifier): located in, IDA PMID:19066928
- Taf1 (TBP-associated factor 1): located in, IDA PMID:17823958
- TAF1B (TATA box-binding protein-associated factor RNA polymerase I subunit B): located in, IDA PMID:24436420; IEA
- TAF1C-like (TATA box-binding protein-associated factor RNA polymerase I subunit C-like): located in, IDA PMID:24436420
- tbrd-1 (testis-specifically expressed bromodomain containing protein-1): located in, IDA PMID:23213453; IDA PMID:25251222
- tbrd-2 (testis-specifically expressed bromodomain containing protein-2): located in, IDA PMID:25251222; IDA PMID:25652540
- tbrd-3 (testis-specifically expressed bromodomain containing protein-3): located in, IDA PMID:25251222
- thoc5 (thoc5): colocalizes with, IDA PMID:21828100
- Top1 (Topoisomerase 1): is active in, IBA | located in, IDA PMID:6095263; IEA
- udd (under-developed): located in, IDA PMID:24436420
- uno (univalents only): located in, IDA PMID:33001976
- vito (viriato): is active in, IBA | located in, IDA PMID:21177347; IEA
- wcd (wicked): located in, IDA PMID:19430468; IEA

Genes annotated directly: is active in, IBA (44):
- Adat1 (Adenosine deaminase, tRNA-specific 1)
- Cdc14 (Cell division cycle 14)
- CG11123 (uncharacterized protein)
- CG11180 (uncharacterized protein)
- CG12491 (uncharacterized protein)
- CG12493 (uncharacterized protein)
- CG12499 (uncharacterized protein)
- CG12863 (uncharacterized protein)
- CG12909 (uncharacterized protein)
- CG15019 (uncharacterized protein)
- CG15432 (uncharacterized protein)
- CG15561 (uncharacterized protein)
- CG2691 (uncharacterized protein)
- CG31301 (uncharacterized protein)
- CG32409 (uncharacterized protein)
- CG3335 (uncharacterized protein)
- CG34105 (uncharacterized protein)
- CG43902 (uncharacterized protein)
- CG4751 (uncharacterized protein)
- CG4806 (uncharacterized protein)
- CG5645 (uncharacterized protein)
- CG5815 (uncharacterized protein)
- CG7483 (uncharacterized protein)
- CG8441 (uncharacterized protein)
- CG9143 (uncharacterized protein)
- CG9344 (uncharacterized protein)
- CG9630 (uncharacterized protein)
- kz (kurz)
- l(2)09851 (lethal (2) 09851)
- Mink (Mitotic spindle and nuclear protein)
- mle (maleless)
- Mpp6 (M-phase phosphoprotein 6)
- mrt (martik)
- Msr-110 (Msr-110)
- Mtr3 (Mtr3)
- Nph (Nucleophosmin)
- Nsun5 (Nop2/Sun-like domain containing protein 5)
- peng (penguin)
- Rpp14a (Ribonuclease P/MRP subunit p14 a)
- Rpp14b (Ribonuclease P/MRP subunit p14 b)
- Rrp46 (Rrp46)
- Ski6 (Ski6)
- Trf4-1 (Topoisomerase related function 4-1)
- Upf3 (Upf3)

Genes annotated directly: is active in, IBA | located in, IEA (34):
- Nle (Notchless)
- CG11563 (uncharacterized protein)
- CG6937 (uncharacterized protein)
- CG30349 (uncharacterized protein)
- CG1142 (uncharacterized protein)
- CG40813 (uncharacterized protein)
- CG8461 (uncharacterized protein)
- CG1671 (uncharacterized protein)
- CG7728 (uncharacterized protein)
- CG10903 (uncharacterized protein)
- Rbm13 (RNA-binding motif protein 13)
- RpL24-like (Ribosomal protein L24-like)
- l(2)k09848 (lethal (2) k09848)
- l(2)05287 (lethal (2) 05287)
- bys (by S6)
- CG32708 (uncharacterized protein)
- CG32706 (uncharacterized protein)
- Ip259 (Intronic Protein 259)
- CG11837 (uncharacterized protein)
- CG41562 (uncharacterized protein)
- CG10993 (uncharacterized protein)
- CG8939 (uncharacterized protein)
- CG7006 (uncharacterized protein)
- CG9300 (uncharacterized protein)
- Noc3 (Nucleolar complex protein 3)
- CG32344 (uncharacterized protein)
- Rs1 (Rs1)
- FRG1 (FSHD region gene 1)
- CG14210 (uncharacterized protein)
- CG6999 (uncharacterized protein)
- RpLP0-like (Ribosomal protein LP0-like)
- CG12288 (uncharacterized protein)
- Mybbp1A (MYB binding protein 1a)
- Rrp47 (Ribosomal RNA processing 47)

Genes annotated directly: located in, IEA (154):
snoRNA:Me28S-A774b, snoRNA:Me28S-A2589a, snoRNA:Psi18S-841c, JMJD6, CG46507, Polr1B, scaRNA:PsiU2-55, CG3735, snoRNA:Psi28S-3327a, snoRNA:Psi28S-3378, snoRNA:Me28S-G1083a, snoRNA:Me28S-G3255a, CkIIalpha, snoRNA:Me28S-A2589c, l(2)k09022, snoRNA:Me28S-G3113a, CG12301, scaRNA:MeU5-C46, snoRNA:Me28S-C2645b, CG5033, snoRNA:Me18S-U1356c, Snp, CG17219, CG8414, Rrp40,
scaRNA:PsiU2-38.40.42, snoRNA:Psi18S-1854b, snoRNA:Me28S-G3255b, snoRNA:Me18S-A425, Targ3, scaRNA:PsiU1-6, snoRNA:Me28S-C3227b, snoRNA:Me28S-A2634a, snoRNA:Me28S-A2634b, snoRNA:Me28S-A982a, snoRNA:Psi18S-1377d, Targ1, l(2)34Fd, CG46506, snoRNA:Me28S-A2589b, CG46509, Bka, Nop10, Fen1, snoRNA:Psi18S-1820, snoRNA:Me28S-G1083d, Tgs1, CG7246, Csl4, CG11858,
CG7275, Rpp20, snoRNA:M, Pop4, peo, CG1789, snoRNA:Psi18S-1377a, snoRNA:Me28S-U3344b, snoRNA:Psi18S-1377c, snoRNA:Me28S-G1083b, snoRNA:nop5-x16-a, snoRNA:Psi18S-841a, snoRNA:Me18S-U1356a, snoRNA:Me28S-U3344a, snoRNA:Psi28S-1192d, Dbp73D, CG6724, snoRNA:Psi28S-3316c, snoRNA:Psi28S-3327c, snoRNA:Me28S-A2634c, snoRNA:MeU6-A47, snoRNA:Me28S-C2645a, snoRNA:Psi18S-841b, snoRNA:Psi28S-1192b, snoRNA:Me28S-C788a,
snoRNA:Psi28S-1192c, CG46512, Sin3A, snoRNA:U3:9B, CG18428, eIF6, Srp68, CG12325, CG10628, snoRNA:Me28S-C3227a, CG46519, snoRNA:Or-CD11a, scaRNA:PsiU2-35.45, CG13097, Rrp42, snoRNA:Psi18S-1854c, snoRNA:Me28S-A982b, MetRS, CG46511, snoRNA:Psi28S-2876, snoRNA:Me18S-C1096, snoRNA:Psi28S-3316a, CG11417, Rtc1, Srp19,
snoRNA:Me18S-G1358a, snoRNA:Psi18S-841d, snoRNA:Psi28S-3316b, hoip, snoRNA:Me28S-G1083c, snoRNA:Psi28S-3327b, Polr2I, snoRNA:Or-CD11c, Rrp4, Tsen34, snoRNA:Me28S-A774a, RpS8, snoRNA:Me28S-G3113b, snoRNA:Me28S-C2645c, CG46510, snoRNA:Me18S-G1358c, snoRNA:Me18S-A1576, Skel, Polr1A, snoRNA:Psi18S-1854a, snoRNA:Me18S-G1358b, snoRNA:Or-CD11b, snoRNA:Psi28S-3316e, CG13185, Nop56,
snoRNA:Psi18S-1377e, snoRNA:Me28S-C788b, CG3527, Hus1-like, Polr2K, snoRNA:Me18S-U1356b, scaRNA:PsiU6-40, CG16753, scaRNA:MeU1b-A234, snoRNA:Me28S-G3277a, snoRNA:Me28S-A2564, CG17652, Polr1H, Polr1E, RpS6, snoRNA:Psi28S-3316d, CG2260, CG46521, CG4866, Uhg3, Rm62, snoRNA:Psi18S-1377b, CG8064, l(1)G0020, Pop5,
Dis3, RpS12, snoRNA:Me28S-A1322, RpS27A

Genes annotated directly: located in, ISS; IEA (7):
Mat89Ba CG7137 l(1)G0004 l(3)07882 Tif-IA Nsun2 Noa36

Genes annotated directly: located in, ISS (6):
CG15912, CG32767, CG5641, Reg-2, Sbds, U3-55K

Genes annotated directly: is active in, IBA | located in, ISS; IEA (8):
- CG11583 (uncharacterized protein)
- CG1542 (uncharacterized protein)
- CG1785 (uncharacterized protein)
- CG6712 (uncharacterized protein)
- CG9004 (uncharacterized protein)
- Mys45A (Mystery 45A)
- Surf6 (Surfeit 6)
- Tsr1 (Tsr1 ribosome assembly factor)

Genes annotated directly: is active in, IBA | located in, ISS (4):
- CG12608 (uncharacterized protein)
- CG9123 (uncharacterized protein)
- Noc2 (Nucleolar complex protein 2)
- Trf4-2 (Topoisomerase related function 4-2)

Further genes annotated to more specific terms (20):
CG10909, CG11076, CG2875, CG4554, CG9107, CG9799, l(3)72Dn, Polr1C, Polr1D, Polr1F, Polr2E, Polr2F, Polr2H, Polr2L, Pop1, Rpp21, Rpp25, Rpp30, RpS7, Sas10

Identifier: GO:0005730
Parent terms: is a intracellular membraneless organelle; part of nuclear lumen
Child terms with annotated genes: RNA polymerase I transcription regulator complex (3); dense fibrillar component (1); granular component (1); nucleolar ribonuclease P complex (9); RNA polymerase I complex (13); nucleolar chromatin (1); box H/ACA snoRNP complex (4); small-subunit processome (47); Pwp2p-containing subcomplex of 90S preribosome (5); t-UTP complex (2); UTP-C complex (2); Mpp10 complex (3); eNoSc complex (1); PeBoW complex (3)
